Primary hyperoxaluria type 2 ORPHA:93599
Homo sapiens, Enrichr library Orphanet Augmented 2021

Set type: genes associated with a disease
Resource: http://www.orphadata.org/

Genes (101):
- YIF1A (Yip1 interacting factor homolog A, membrane trafficking protein)
- POLDIP2 (DNA polymerase delta interacting protein 2)
- MVK (mevalonate kinase)
- PUF60 (poly(U) binding splicing factor 60)
- MRPS18A (mitochondrial ribosomal protein S18A)
- NDUFB7 (NADH:ubiquinone oxidoreductase subunit B7)
- ALDH1B1 (aldehyde dehydrogenase 1 family member B1)
- MRPL12 (mitochondrial ribosomal protein L12)
- MRPL24 (mitochondrial ribosomal protein L24)
- MRPL27 (mitochondrial ribosomal protein L27)
- COQ9 (coenzyme Q9)
- TMEM147 (transmembrane protein 147)
- ECHS1 (enoyl-CoA hydratase, short chain 1)
- MECR (mitochondrial trans-2-enoyl-CoA reductase)
- PEBP1 (phosphatidylethanolamine binding protein 1)
- CHID1 (chitinase domain containing 1)
- MRPS26 (mitochondrial ribosomal protein S26)
- SEC13 (SEC13 homolog, nuclear pore and COPII component)
- DDT (D-dopachrome tautomerase)
- UQCRC1 (ubiquinol-cytochrome c reductase core protein 1)
- EDF1 (endothelial differentiation related factor 1)
- NDUFS8 (NADH:ubiquinone oxidoreductase core subunit S8)
- ERAL1 (Era like 12S mitochondrial rRNA chaperone 1)
- PRADC1 (protease associated domain containing 1)
- SLC25A1 (solute carrier family 25 member 1)
- SHMT2 (serine hydroxymethyltransferase 2)
- RCC1L (RCC1 like)
- MTCH2 (mitochondrial carrier 2)
- PCBD1 (pterin-4 alpha-carbinolamine dehydratase 1)
- GOT1 (glutamic-oxaloacetic transaminase 1)
- PSMB7 (proteasome 20S subunit beta 7)
- TIMM13 (translocase of inner mitochondrial membrane 13)
- APEH (acylaminoacyl-peptide hydrolase)
- DCXR (dicarbonyl and L-xylulose reductase)
- NME2 (NME/NM23 nucleoside diphosphate kinase 2)
- NDUFB10 (NADH:ubiquinone oxidoreductase subunit B10)
- ERI3 (ERI1 exoribonuclease family member 3)
- CUEDC2 (CUE domain containing 2)
- NHP2 (NHP2 ribonucleoprotein)
- BCAT2 (branched chain amino acid transaminase 2)
- FH (fumarate hydratase)
- MLST8 (MTOR associated protein MLST8)
- PSMD8 (proteasome 26S subunit, non-ATPase 8)
- MDH2 (malate dehydrogenase 2)
- TMEM256 (transmembrane protein 256)
- MMAB (metabolism of cobalamin associated B)
- NDUFS2 (NADH:ubiquinone oxidoreductase core subunit S2)
- NUDT8 (nudix hydrolase 8)
- MRPS2 (mitochondrial ribosomal protein S2)
- DECR2 (2,4-dienoyl-CoA reductase 2)
- HSD17B10 (hydroxysteroid 17-beta dehydrogenase 10)
- NDUFA13 (NADH:ubiquinone oxidoreductase subunit A13)
- MACROD1 (mono-ADP ribosylhydrolase 1)
- ACY1 (aminoacylase 1)
- POLR2L (RNA polymerase II, I and III subunit L)
- MRPS7 (mitochondrial ribosomal protein S7)
- POLD2 (DNA polymerase delta 2, accessory subunit)
- EIF3I (eukaryotic translation initiation factor 3 subunit I)
- MRPL4 (mitochondrial ribosomal protein L4)
- MRPS15 (mitochondrial ribosomal protein S15)
- ECI1 (enoyl-CoA delta isomerase 1)
- GOT2 (glutamic-oxaloacetic transaminase 2)
- TUFM (Tu translation elongation factor, mitochondrial)
- PSMB5 (proteasome 20S subunit beta 5)
- PXMP2 (peroxisomal membrane protein 2)
- THAP4 (THAP domain containing 4)
- HACL2 (2-hydroxyacyl-CoA lyase 2)
- PCCB (propionyl-CoA carboxylase subunit beta)
- GCAT (glycine C-acetyltransferase)
- NAXE (NAD(P)HX epimerase)
- AHCY (adenosylhomocysteinase)
- COX8A (cytochrome c oxidase subunit 8A)
- GPS1 (G protein pathway suppressor 1)
- SLC25A10 (solute carrier family 25 member 10)
- PSMC3 (proteasome 26S subunit, ATPase 3)
- ISOC2 (isochorismatase domain containing 2)
- TMEM161A (transmembrane protein 161A)
- ZNF593 (zinc finger protein 593)
- GRHPR (glyoxylate and hydroxypyruvate reductase)
- NDUFV1 (NADH:ubiquinone oxidoreductase core subunit V1)
- DNPH1 (2'-deoxynucleoside 5'-phosphate N-hydrolase 1)
- STOML2 (stomatin like 2)
- PEMT (phosphatidylethanolamine N-methyltransferase)
- TXN2 (thioredoxin 2)
- MRPL2 (mitochondrial ribosomal protein L2)
- UQCRQ (ubiquinol-cytochrome c reductase complex III subunit VII)
- MRPL40 (mitochondrial ribosomal protein L40)
- MRPL38 (mitochondrial ribosomal protein L38)
- PHPT1 (phosphohistidine phosphatase 1)
- PMPCA (peptidase, mitochondrial processing subunit alpha)
- CYC1 (cytochrome c1)
- IFRD2 (interferon related developmental regulator 2)
- SLC33A2 (solute carrier family 33 member 2)
- HINT2 (histidine triad nucleotide binding protein 2)
- RUVBL2 (RuvB like AAA ATPase 2)
- TRAP1 (TNF receptor associated protein 1)
- FDPS (farnesyl diphosphate synthase)
- MRPL37 (mitochondrial ribosomal protein L37)
- NDUFA11 (NADH:ubiquinone oxidoreductase subunit A11)
- FAHD2A (fumarylacetoacetate hydrolase domain containing 2A)
- MRPL43 (mitochondrial ribosomal protein L43)
